Metabolism of folate and pterines
Homo sapiens, miEAA, miRPathDB Reactome mature

microRNAs (4):
hsa-miR-4477a, hsa-miR-203a-5p, hsa-miR-6735-3p, hsa-miR-7114-5p
